Organism: Homo sapiens
Source: DisGeNET, all sources
Class: Anatomical Abnormality

Score 0.1 to 0.3 (1):
- PTEN (phosphatase and tensin homolog)

Score below 0.1, mostly text-mined (11):
- FOLH1 (folate hydrolase 1)
- SMUG1 (single-strand-selective monofunctional uracil-DNA glycosylase 1)
- CD59 (CD59 molecule (CD59 blood group))
- CLTA (clathrin light chain A)
- GUCY2D (guanylate cyclase 2D, retinal)
- INS (insulin)
- LEP (leptin)
- PTPRC (protein tyrosine phosphatase receptor type C)
- S100A1 (S100 calcium binding protein A1)
- S100B (S100 calcium binding protein B)
- TFG (trafficking from ER to golgi regulator)

Disease: Soft tissue mass
UMLS: C0457193
